GO term: positive regulation of TORC2 signaling
Species: Bos taurus
Database: Gene Ontology annotations
Description: Any process that activates or increases the frequency, rate or extent of TORC2 signaling.
Identifier: GO:1904515
Synonyms: positive regulation of TORC2 signal transduction; up regulation of TORC2 signal transduction; up regulation of TORC2 signaling; up-regulation of TORC2 signal transduction; up-regulation of TORC2 signaling; upregulation of TORC2 signal transduction
Parent terms: is a positive regulation of TOR signaling; is a regulation of TORC2 signaling
Regulates: positively regulates TORC2 signaling
Aspect: biological process
Evidence codes: IBA biological aspect of ancestor; IEA electronic annotation

Genes annotated directly (1):
- OTUD5 (OTU deubiquitinase 5): involved in, IBA; IEA

Genes annotated directly: involved in, IEA (4):
TBK1, AKT1, NCKAP1L, EP300
